PMC9538974-JCB 202111137 TableS3.xlsx-AD16 EX527 Down Genes GO BP-Unnamed 115
Homo sapiens, Enrichr library Rummagene signatures

Study: PMC9538974
Set type: gene sets mined from supplementary tables of open-access papers
Resource: https://rummagene.com/

Labelled down (12):
CILP NFKBIA PARP2 LFNG GPT2 CTNNAL1 OMD PNPLA2 TWIST2 ELOC AZGP1 TSPAN15
